# Erythrocyte Mean Corpuscular Hemoglobin Test

Organism: Homo sapiens
Source: DisGeNET, all sources
Class: Laboratory Procedure

Score 0.3 or more (13):
- ACADVL (acyl-CoA dehydrogenase very long chain)
- AGL (amylo-alpha-1,6-glucosidase and 4-alpha-glucanotransferase)
- SLC25A4 (solute carrier family 25 member 4)
- ETFA (electron transfer flavoprotein subunit alpha)
- ETFB (electron transfer flavoprotein subunit beta)
- ETFDH (electron transfer flavoprotein dehydrogenase)
- FAH (fumarylacetoacetate hydrolase)
- GLA (galactosidase alpha)
- HADHA (hydroxyacyl-CoA dehydrogenase trifunctional multienzyme complex subunit alpha)
- HADHB (hydroxyacyl-CoA dehydrogenase trifunctional multienzyme complex subunit beta)
- HFE (homeostatic iron regulator)
- MLYCD (malonyl-CoA decarboxylase)
- MYLK2 (myosin light chain kinase 2)

UMLS: C0369183
